ZNF276 (zinc finger protein 276)
Homo sapiens, ChEA3 tissue library, upper GI

Content: genes co-expressed with the factor in samples of this tissue

Co-expressed genes (300):
P2RX2, KLF3P1, RP11-582E3.4, RP11-351E7.2, COP1P1, MYO5BP3, KCTD9P5, RPL12P24, RP11-142L4.3, RPL23AP91, ZNF784, RP11-463J7.3, EMBP1, HMGA1P3, RP11-734E19.1, PLEKHA8P1, RPS24P13, RPSAP53, RP11-1109M24.13, RBM15, SALL3, RPL3L, PRR18, GREP1, PPP6R1,
AC013267.1, RP11-777B9.4, CLBA1, RP11-130L8.3, PCDHA6, AKT2, RSPH10B2, ITPKC, PLXNB1, GGT6, FOXE1, CDC42BPG, RP1-191J18.65, RHBDD1, SSX13P, SLFNL1, MTCO1P53, POLG, NBEAL2, HRH1, WIZ, NLRP2, ARHGAP27, CYP4F12, KB-1396H2.2,
MAN2C1, PTDSS2, SLC25A12, RNF113A, C6orf132, SOX1, KCNIP2, RNPEPL1, MVB12B, FAM86B3P, TAS1R3, GCN1, DOT1L, ACAP3, NEBL, STAT6, ZDHHC5, CLIC3, EPGN, RBBP8NL, C15orf62, FAM185A, CDH16, CYP2D6, EVC,
CMPK1, RASAL1, WHRN, NADSYN1, ZNF513, PPAN, PROM2, HRNR, MEOX1, MAP3K9, SBF1, RSPH3, ANO8, GGA3, SPATA13, RP4-576H24.2, CTBP2P8, RREB1, ENOSF1, WASF2, MMS19, GAK, GLTPD2, OLIG2, SRRM2,
BRAT1, P2RY2, CDHR1, TEPSIN, MUC4, SPIRE1, XDH, SH2D4A, ZCWPW2, NME6, PCNX3, EPHA1, MYBPC3, RP11-177C12.1, GOLGA2, REXO1, HOXC12, NECTIN1, TTLL11, FBXO16, ABCA7, SLC22A23, BCL6, LRCH4, SEMA3B,
MST1, U91328.2, KIFC2, ISM1, GRAMD4, SDHAP2, PLEKHA7, RP11-311D14.1, VPS51, RP11-5A19.5, UNC13B, CCDC134, MBLAC2, OTX1, NOXO1, CCDC177, ABCC3, CAT, TRPM2, RNF213, PLEKHS1, RP11-182N22.7, ARHGEF11, DUX4L26, SLC26A6,
ALDH4A1, DRC3, LTB4R, PPARGC1B, AC003682.17, LCE3E, ZNF444, ZNF812P, SMG5, ELF3, SPTBN5, CCR2, MYO1D, PPP1R37, CENPCP1, CUL9, SNX12, WWP1, MTND5P2, MYO15B, PKD1P1, TFCP2L1, RMND5A, GS1-124K5.10, HOXB1,
HR, KCNK1, TRIB1, CEBPA, IDH3A, RP11-1212A22.1, CELSR1, ESRRA, CLN8, RP11-490H24.5, ACTL10, CNOT12, ARFGEF1, FAM86FP, ABCC1, SEMA3F, ARHGEF4, SLC35D1, SLCO2A1, PTGES3P1, CC2D1A, MIB2, RP11-460N11.2, RP11-1166P10.8, BIN2,
SMYD4, HMGN1P36, HLA-G, CCDC30, ABCF2P1, XXBAC-BPG111L9.8, CH17-39B16.2, AC009506.2, ACADVL, C11orf97, FUNDC2P2, SUSD4, CLCP2, RP1-317E23.6, KMT2D, AMBRA1, ATP1B4, SH3TC1, ATP7A, CBLC, ZNF133, DHRS12, BICDL2, DOCK11P1, SLC36A3,
KIAA1217, CYSRT1, NEFH, CYP4F11, SCNN1A, RTEL1P1, UBE2D3P2, KAT2A, GDF7, B4GALT2, C7orf25, GOLGA6L1, ZBTB7A, C22orf46P, IKBKGP1, LDHD, KIAA1671, CEACAM1, PNPLA7, ZBTB7B, ATP13A1, RAPGEF5, PEX14, DENND10P1, CABIN1,
RARG, IL18RAP, CLUH, H2AC16, TUBBP5, SUGCT, PTK6, SCGB2A1, MINK1, GRB7, DAB2IP, GUCY2D, ASPHD2, ZNF219, UQCRC1, AP2A2, TMEM259, SLC18A1, HIPK2, CYP4F22, NOTCH1, MYH14, PLEKHG6, AC006042.8, NPM1P8,
EPHA2, RP11-344H11.5, SBNO2, SMURF2, ZAP70, EPS8L2, KLF5, BLNK, C22orf23, RPSAP55, PATJ, MACROD1, DBNL, SLC13A2, LLGL2, SCAP, STK11, PPP1R13L, RALGAPA2, ZZZ3, RP11-314N13.10, KRT16P2, NDST1, UAP1L1, PRMT3
